Human rhinovirus A58 1B
Homo sapiens, Enrichr library Virus-Host PPI P-HIPSTer 2020

Set type: human proteins that interact, or are predicted to interact, with a virus or viral protein
Resource: http://phipster.org/

Genes (25):
- APP (amyloid beta precursor protein)
- BAG3 (BAG cochaperone 3)
- BRCA1 (BRCA1 DNA repair associated)
- CD101 (CD101 molecule)
- CD46 (CD46 molecule)
- CD55 (CD55 molecule (Cromer blood group))
- CSNK2A1 (casein kinase 2 alpha 1)
- FN1 (fibronectin 1)
- GRB2 (growth factor receptor bound protein 2)
- ICAM1 (intercellular adhesion molecule 1)
- ITGA4 (integrin subunit alpha 4)
- NPM1 (nucleophosmin 1)
- SELP (selectin P)
- SFN (stratifin)
- SRC (SRC proto-oncogene, non-receptor tyrosine kinase)
- STAT1 (signal transducer and activator of transcription 1)
- STAT3 (signal transducer and activator of transcription 3)
- SVEP1 (sushi, von Willebrand factor type A, EGF and pentraxin domain containing 1)
- VCAM1 (vascular cell adhesion molecule 1)
- YWHAB (tyrosine 3-monooxygenase/tryptophan 5-monooxygenase activation protein beta)
- YWHAE (tyrosine 3-monooxygenase/tryptophan 5-monooxygenase activation protein epsilon)
- YWHAG (tyrosine 3-monooxygenase/tryptophan 5-monooxygenase activation protein gamma)
- YWHAH (tyrosine 3-monooxygenase/tryptophan 5-monooxygenase activation protein eta)
- YWHAQ (tyrosine 3-monooxygenase/tryptophan 5-monooxygenase activation protein theta)
- YWHAZ (tyrosine 3-monooxygenase/tryptophan 5-monooxygenase activation protein zeta)
